fumarylacetoacetase activity
Mus musculus, Gene Ontology annotations

Catalysis of the reaction: 4-fumarylacetoacetate + H2O = acetoacetate + fumarate + H+.

Identifier: GO:0004334
Parent terms: is a hydrolase activity, acting on carbon-carbon bonds, in ketonic substances
Aspect: molecular function
Evidence codes: EXP inferred from experiment; IBA biological aspect of ancestor; IDA direct assay; IEA electronic annotation; IMP mutant phenotype

Genes annotated directly (1):
- Fah (fumarylacetoacetate hydrolase): enables, EXP PMID:11154690; IDA PMID:11154690; IMP (part of L-tyrosine catabolic process) PMID:11209059; IEA; 1 more
